Organism: Danio rerio
Source: Gene Ontology annotations
Aspect: biological process
Evidence codes: IBA biological aspect of ancestor; IEA electronic annotation

Genes annotated directly (2):
- cnot2 (CCR4-NOT transcription complex, subunit 2): involved in, IBA; IEA
- cnot3a (CCR4-NOT transcription complex, subunit 3a): involved in, IBA; IEA

Further genes annotated to more specific terms (2):
- loxl2a (lysyl oxidase like 2a)
- loxl2b (lysyl oxidase like 2b)

GO term: regulation of stem cell population maintenance
Any process that modulates the frequency, rate or extent of stem cell population maintenance.
Identifier: GO:2000036
Parent terms: is a regulation of developmental process; is a regulation of multicellular organismal process
Regulates: regulates stem cell population maintenance
Child terms with annotated genes: negative regulation of stem cell population maintenance (2)
